Organism: Macaca mulatta
Source: Gene Ontology annotations
Aspect: biological process
Evidence codes: IBA biological aspect of ancestor; IEA electronic annotation; ISS sequence or structural similarity

Genes annotated directly (3):
- CHRNA7 (cholinergic receptor nicotinic alpha 7 subunit): involved in, IBA; IEA; ISS
- CHRNB1 (cholinergic receptor nicotinic beta 1 subunit): involved in, IBA; IEA
- CHRNB2 (cholinergic receptor nicotinic beta 2 subunit): involved in, IEA; IBA

Genes annotated directly: involved in, IBA (17):
CHRNG, CHRNA6, CHRNA10, LOC719678, CHRNA2, RIC3, CHRNE, CHRNA9, RAPSN, CHRNB4, CHRNA5, CHRNB3, CHRND, CHRNA1, CHRNA4, CHRNA3, SLC5A7

GO term: synaptic transmission, cholinergic
The vesicular release of acetylcholine from a presynapse, across a chemical synapse, the subsequent activation of dopamine receptors at the postsynapse of a target cell (neuron, muscle, or secretory cell) and the effects of this activation on the postsynaptic membrane potential and ionic composition of the postsynaptic cytosol. This process encompasses both spontaneous and evoked release of neurotransmitter and all parts of synaptic vesicle exocytosis. Evoked transmission starts with the arrival of an action potential at the presynapse.
Identifier: GO:0007271
Synonyms: cholinergic synaptic transmission
Parent terms: is a chemical synaptic transmission
